GO term: megakaryocyte differentiation
Species: Xenopus tropicalis
Database: Gene Ontology annotations
Description: The process in which a myeloid precursor cell acquires specializes features of a megakaryocyte.
Identifier: GO:0030219
Synonyms: megakaryocyte cell differentiation
Parent terms: is a myeloid cell differentiation
Aspect: biological process
Evidence codes: IBA biological aspect of ancestor; ISS sequence or structural similarity

Genes annotated directly (2):
- uba5 (ubiquitin like modifier activating enzyme 5): acts upstream of or within, ISS
- zfpm1 (zinc finger protein, FOG family member 1): involved in, IBA
